# orofaciodigital syndrome 20

Organism: Homo sapiens
Source: GenCC gene-disease validity submissions

Genes (1):
- RAB34 (RAB34, member RAS oncogene family): moderate (autosomal recessive, G2P) PMID:37384395 PMID:37619988; strong (autosomal recessive, PanelApp Australia) PMID:37384395

Identifier: MONDO:0958230
